Tracheoesophageal fistula
Homo sapiens, Enrichr library Rare Diseases AutoRIF Gene Lists

Set type: genes associated with a disease
Resource: https://amp.pharm.mssm.edu/geneshot/

Genes (189):
PIP, STRAP, SACS, BAD, ZIC3, SCGB1A1, FOXJ1, MYCN, ATM, TAT, SHOX, POLL, FGF10, NSF, POLK, ERAS, ADM, FANCA, FGF7, MAK, SALL1, RHO, MSN, FGF8, OSCAR,
SIX5, CDX2, BOLL, CEACAM5, F3, AGA, RFX6, HP, VIP, PARP10, ACTB, LEP, CAST, TEF, ELL, CPE, FES, TUBB, SIX1, CRP, FAU, SRI, AUH, FLT1, CAPN10,
GDNF, CHD7, ABO, GPR35, GALE, BMP7, FOXI1, SARS1, LPP, CAD, RAN, FGFR2, OAF, FOXL1, PTS, TES, F5, ERF, FOXF1, DOCK9, NES, RIOX2, SFRP2, SMO, MBNL2,
IDS, MAL, FANCB, ARC, EYA1, FGF1, GK, BMP2, CHAT, TTF1, FZR1, C2, GLI2, KY, CCL26, ALK, OTC, STAR, GLI3, NKX2-1, NKX2-5, NUCLEOLIN, FRY, CD4, MTHFSD,
CDH1, SOX2, BMP4, C7, TBX1, MNX1, EFNB2, LRATD1, F7, SMS, RAP2A, PTH, MARS1, VCP, FOXA2, ACE, BMPR2, RYR1, C3, CTSH, CFP, TNF, PLEC, HIVEP2, DST,
SKIL, BAX, C5, COIL, VHL, NBAS, TCOF1, EFTUD2, DDX1, IPO5, EPPK1, KIT, F2, ZEB1, SLITRK1, POLE, ARSA, MUC2, HOXD13, GIP, APC, PIGA, OAT, CPM, DOLK,
BCR, DHH, NOG, DNAJC3, GREB1L, CD19, TBX2, IHH, PTEN, TRAP1, CAPS, SFTPC, MYC, LTB, TBX4, KL, OMP, GRP, FEV, OLAH, MARCO, HDAC1, GLI1, SFTPB, GAN,
AATF, FOXC2, TLE5, XG, SHH, NOTO, PCSK5, REN, MCC, STK24, SKI, POLI, SPATA17, BID
